# GO0045630 positive regulation of t helper 2 cell differentiation

Organism: Homo sapiens
Source: miEAA, miRWalk GO mature

microRNAs (5):
hsa-miR-124-3p hsa-miR-615-3p hsa-miR-138-5p hsa-miR-218-5p hsa-miR-125a-5p
